Organism: Homo sapiens
Source: Harmonizome dataset GeneRIF Biological Term Annotations
Set type: biological term
Association: gene-biological term associations from literature-supported statements describing functions of genes
Measurement: association by literature curation

Genes (14):
ACO1 MYC BSG PRNP IAPP RNU2-1 H6PD HSD11B1 SMARCA4 MAD2L1 RNU6-1 CA2 CHRM1 ANXA2

Set: interconversion
